Set: PMC8481886-Table 1.xlsx-A subsets-iMSC Fetal MSC Bone Marrow MSC MSC
Species: Homo sapiens
Database: Enrichr library Rummagene transcription factors
Study: PMC8481886
Set type: gene sets mined from supplementary tables of open-access papers
Resource: https://rummagene.com/

Genes (57):
- ABCA7 (ATP binding cassette subfamily A member 7)
- ADGRA3 (adhesion G protein-coupled receptor A3)
- ANAPC2 (anaphase promoting complex subunit 2)
- ARL4D (ARF like GTPase 4D)
- CCDC184 (coiled-coil domain containing 184)
- CEACAM1 (CEA cell adhesion molecule 1)
- CEACAM5 (CEA cell adhesion molecule 5)
- CEACAM6 (CEA cell adhesion molecule 6)
- CEACAM7 (CEA cell adhesion molecule 7)
- CEP250 (centrosomal protein 250)
- CYTIP (cytohesin 1 interacting protein)
- DLX1 (distal-less homeobox 1)
- DOCK9 (dedicator of cytokinesis 9)
- EDA2R (ectodysplasin A2 receptor)
- EPB41L1 (erythrocyte membrane protein band 4.1 like 1)
- FARP2 (FERM, ARH/RhoGEF and pleckstrin domain protein 2)
- FSIP1 (fibrous sheath interacting protein 1)
- HCN3 (hyperpolarization activated cyclic nucleotide gated potassium channel 3)
- HTR7 (5-hydroxytryptamine receptor 7)
- IGFBP2 (insulin like growth factor binding protein 2)
- INHBB (inhibin subunit beta B)
- ITGA7 (integrin subunit alpha 7)
- KDM4C (lysine demethylase 4C)
- KIAA1217 (KIAA1217)
- MACROD1 (mono-ADP ribosylhydrolase 1)
- MATN3 (matrilin 3)
- MINDY4 (MINDY lysine 48 deubiquitinase 4)
- MKX (mohawk homeobox)
- MMP24 (matrix metallopeptidase 24)
- MYPN (myopalladin)
- NPAS1 (neuronal PAS domain protein 1)
- OLFML2A (olfactomedin like 2A)
- PGAP4 (post-GPI attachment to proteins GalNAc transferase 4)
- PGF (placental growth factor)
- PLCE1 (phospholipase C epsilon 1)
- PSG1 (pregnancy specific beta-1-glycoprotein 1)
- PSG3 (pregnancy specific beta-1-glycoprotein 3)
- PSG4 (pregnancy specific beta-1-glycoprotein 4)
- PSG6 (pregnancy specific beta-1-glycoprotein 6)
- PSG7 (pregnancy specific beta-1-glycoprotein 7)
- PSG8 (pregnancy specific beta-1-glycoprotein 8)
- PSG9 (pregnancy specific beta-1-glycoprotein 9)
- RNF150 (ring finger protein 150)
- RNF182 (ring finger protein 182)
- SEMA3F (semaphorin 3F)
- SLC6A16 (solute carrier family 6 member 16)
- SPINT2 (serine peptidase inhibitor, Kunitz type 2)
- TBX15 (T-box transcription factor 15)
- TCP10L (t-complex 10 like)
- THNSL2 (threonine synthase like 2)
- TMEM59L (transmembrane protein 59 like)
- TMEM8B (transmembrane protein 8B)
- TNFRSF25 (TNF receptor superfamily member 25)
- TRAF1 (TNF receptor associated factor 1)
- VAX2 (ventral anterior homeobox 2)
- VWA5A (von Willebrand factor A domain containing 5A)
- WIZ (WIZ zinc finger)
